Set: Te
Species: Homo sapiens
Database: Enrichr library Jensen TISSUES
Set type: genes or proteins expressed in a tissue or cell type
Resource: http://tissues.jensenlab.org/

Genes (10):
- ATP1B3 (ATPase Na+/K+ transporting subunit beta 3)
- B3GNT5 (UDP-GlcNAc:betaGal beta-1,3-N-acetylglucosaminyltransferase 5)
- CDC42EP1 (CDC42 effector protein 1)
- COX7B (cytochrome c oxidase subunit 7B)
- COXFA4 (cytochrome c oxidase associated subunit FA4)
- DISP3 (dispatched RND transporter family member 3)
- EOMES (eomesodermin)
- MBD3L2 (methyl-CpG binding domain protein 3 like 2)
- RFPL1 (ret finger protein like 1)
- UQCR10 (ubiquinol-cytochrome c reductase, complex III subunit X)
